# regulation of cardiolipin metabolic process

Organism: Dictyostelium discoideum
Source: Gene Ontology annotations
Aspect: biological process
Evidence codes: ISS sequence or structural similarity

Any process that modulates the frequency, rate or extent of cardiolipin metabolic process.

Genes annotated directly (1):
- dnajc19 (mitochondrial import inner membrane translocase subunit 14): involved in, ISS

Identifier: GO:1900208
Synonyms: regulation of cardiolipin metabolism
Parent terms: is a regulation of phospholipid metabolic process
Regulates: regulates cardiolipin metabolic process
